Organism: Escherichia coli K-12 MG1655
Source: iModulonDB, dataset precise1k
Method: independent component analysis of an RNA expression compendium
Expression variance explained: 0.07%

Member genes:
- araD (b0061): L-ribulose-5-phosphate 4-epimerase AraD [Carbohydrate transport and metabolism]
- araA (b0062): L-arabinose isomerase [Carbohydrate transport and metabolism]
- hyi (b0508): hydroxypyruvate isomerase [Carbohydrate transport and metabolism]
- glxR (b0509): tartronate semialdehyde reductase 2 [Lipid transport and metabolism]
- dmlA (b1800): D-malate/3-isopropylmalate dehydrogenase (decarboxylating) [Energy production and conversion]
- ygbJ (b2736): putative L-threonate dehydrogenase [Lipid transport and metabolism]
- ygbK (b2737): putative 3-oxo-tetronate kinase YgbK [Function unknown]
- ygbL (b2738): putative 3-oxo-tetronate 4-phosphate decarboxylase YgbL [Carbohydrate transport and metabolism]
- ygbM (b2739): putative 2-oxo-tetronate isomerase YgbM [Carbohydrate transport and metabolism]
- ygbN (b2740): putative transporter YgbN [Amino acid transport and metabolism]

iModulon: YgbI iModulon
Regulator: YgbI
Function: Tartrate transport and catabolism
Category: Uncharacterized
